Organism: Mus musculus
Source: PANTHER Pathway, Enrichment Map gene sets
Note: members projected from human orthologs

Genes (25):
Chrnb2 Chrna5 Chrnb4 Chrna6 Kcnk3 Drd2 Ppp1r1b Cacna1c Gnb1 Cacna1g Adcy2 Chrnb3 Prkaca Chrna3 Drd4 Slc18a2 Chrna4 Clic6 Flna Gnai1 Kcnk9 Ppp1ca Epb41 Gng2 Epb41l2

Pathway: Nicotine pharmacodynamics pathway
Identifier: P06587
